regulation of systemic arterial blood pressure by aortic arch baroreceptor feedback
Rattus norvegicus, Gene Ontology annotations

The process that modulates blood pressure by sensing the amount of stretch occurring in the aorta and responding to the input via central nervous system control.

Identifier: GO:0003026
Synonyms: aortic arch baroreceptor control of systemic arterial blood pressure
Parent terms: is a nervous system process involved in regulation of systemic arterial blood pressure; part of regulation of systemic arterial blood pressure by baroreceptor feedback
Aspect: biological process
Evidence codes: ISO sequence orthology

Genes annotated directly (1):
- Asic2 (acid sensing ion channel subunit 2): acts upstream of or within, ISO
